GO term: lipid modification
Species: Xenopus tropicalis
Database: Gene Ontology annotations
Description: The covalent alteration of one or more fatty acids in a lipid, resulting in a change in the properties of the lipid.
Identifier: GO:0030258
Parent terms: is a lipid metabolic process
Child terms with annotated genes: lipid oxidation (46); phospholipid dephosphorylation (50)
Aspect: biological process
Evidence codes: IBA biological aspect of ancestor

Genes annotated directly: involved in, IBA (7):
mboat4, mboat7, mboat1, mboat2, lpcat3, LOC101732347, porcn

Further genes annotated to more specific terms (96):
cpt2, acaa1, plpp5, pten, gcdh, sec16a, LOC101734627, LOC101735025, abcd1, ech1, hacl1, synj1, echs1, inpp5f, plpp4, cpt1b, acoxl, etfb, acox2, hadhb, inpp5d, cpt1a, plppr3, mtmr7, ocrl,
mtmr6, phyh, abcd3, inpp5b, inpp5a.2, acaa2, slc38a9, hadh, eci1, XB5960519, sgpp2, ehhadh, pip4p1, acads, inpp5e, plppr4, mtmr2, abcd4, sgpp1, LOC101734556, LOC100216114, plppr2, ephx2, mtm1, plpp1,
mtmr3, acadl, LOC100496875, inppl1a, plpp2, acadvl, fig4, inppl1b, alox5, echdc1, plpp3, XB5961369, acox1, cpt1al, plppr5, plppr1, etfa, decr1, mtmr1, hadha, alox15b, pip4p2, echdc2, LOC116409534, LOC100494678,
acat1, MGC147631, acox3, inpp5k, sacm1l, abcd2, alox12b, mtmr9, eci2, acad11, plpp6, synj2, hsd17b4, mtmr4, LOC116408939, eci3, acadm, auh, inpp5a, inpp5j, LOC101731958
